Curated Gene Ontology annotations of one organism
Evidence codes: IDA direct assay

2-hydroxybenzoyl-CoA catabolic process (biological process, GO:1901886)
- BIS2 (4-hydroxycoumarin synthase 1): involved in, IDA PMID:19757094
- BIS3 (4-hydroxycoumarin synthase 2): involved in, IDA PMID:19757094

4-hydroxycoumarin biosynthetic process (biological process, GO:1901884)
- BIS2: involved in, IDA PMID:19757094
- BIS3: involved in, IDA PMID:19757094

coumarin biosynthetic process (biological process, GO:0009805)
- BIS2: involved in, IDA PMID:19757094
- BIS3: involved in, IDA PMID:19757094

phytoalexin biosynthetic process (biological process, GO:0052315)
- BIS1 (3,5-dihydroxybiphenyl synthase): involved in, IDA PMID:17109150

biphenyl synthase activity (molecular function, GO:0033815)
- BIS2: enables, IDA PMID:19757094
- BIS1: enables, IDA PMID:17109150
- BIS3: enables, IDA PMID:19757094

identical protein binding (molecular function, GO:0042802)
- BIS1: enables, IDA PMID:17109150

Organism: Sorbus aucuparia
